Organism: Homo sapiens
Source: Enrichr library DisGeNET
Set type: genes associated with a disease
Resource: https://www.disgenet.org

Genes (24):
- ACE (angiotensin I converting enzyme)
- B3GAT1 (beta-1,3-glucuronyltransferase 1)
- BCAR1 (BCAR1 scaffold protein, Cas family member)
- BCL11A (BCL11 transcription factor A)
- CCL2 (C-C motif chemokine ligand 2)
- CCR2 (C-C motif chemokine receptor 2)
- CD28 (CD28 molecule)
- CHI3L1 (chitinase 3 like 1)
- CNTNAP2 (contactin associated protein 2)
- CSE1L (chromosome segregation 1 like)
- CTNND1 (catenin delta 1)
- CXCL8 (C-X-C motif chemokine ligand 8)
- CXCR2 (C-X-C motif chemokine receptor 2)
- ERC1 (ELKS/RAB6-interacting/CAST family member 1)
- FOXP1 (forkhead box P1)
- FOXP2 (forkhead box P2)
- GAL (galanin and GMAP prepropeptide)
- GALT (galactose-1-phosphate uridylyltransferase)
- LGALS1 (galectin 1)
- LRP1 (LDL receptor related protein 1)
- MTHFR (methylenetetrahydrofolate reductase)
- PECAM1 (platelet and endothelial cell adhesion molecule 1)
- TRBV20OR9-2 (T cell receptor beta variable 20/OR9-2 (non-functional))
- TSC2 (TSC complex subunit 2)

Gene set: Apraxia, Developmental Verbal
